# GO0006924 activation induced cell death of t cells

Organism: Mus musculus
Source: miEAA, miRWalk GO mature

microRNAs (6):
- mmu-let-7b-5p
- mmu-miR-101a-3p
- mmu-miR-146a-5p
- mmu-miR-149-5p
- mmu-miR-1a-3p
- mmu-miR-709
